Phenotype: decreased nipple number
Species: Mus musculus
Database: Mouse Genome Informatics, Mammalian Phenotype annotations of single-gene genotypes
Description: fewer than the expected number of structures located on the apex of the mammary gland on the integument surface into which the lactiferous ducts open; normal female mice have five pairs of mammary glands and nipples (males have no nipples); two pairs of nipples are situated in the abdomino-inguinal region (inguinal group) and three pairs in the ventral thoracic region (pectoral or thoracic group)
Identifier: MP:0013529
Synonyms: decreased papilla mammae number; decreased teat number; decreased thele mammae number; decreased thelium mammae number; reduced nipple number; reduced papilla mammae number
Parent terms: is a abnormal nipple morphology

Genes whose perturbation gives this phenotype (2):
- Hr (Hr, lysine demethylase and nuclear receptor corepressor): Hr<ba>/Hr<ba>
- Gli3 (GLI-Kruppel family member GLI3): Gli3<Xt>/Gli3<Xt> PMID:6049666
